# nucleobase:monoatomic cation symporter activity

Organism: Candida albicans SC5314
Source: Gene Ontology annotations
Aspect: molecular function
Evidence codes: ISS sequence or structural similarity

Enables the transfer of a solute or solutes from one side of a membrane to the other according to the reaction: nucleobase(out) + cation(out) = nucleobase(in) + cation(in).

Genes annotated directly (1):
- XUT1 (Xut1p): enables, ISS PMID:16096268

Identifier: GO:0015391
Parent terms: is a nucleobase transmembrane transporter activity; is a solute:monoatomic cation symporter activity
